chaperonin mediated protein folding (I) (M204.0)
Homo sapiens, Blood transcription modules (Li and others, 2014)

Genes (14):
FBXW2, CCT3, CCT5, SSBP1, CCT2, CCT7, HSPE1, CCT4, ATIC, CCT6A, NOP56, SUCLG1, HSPD1, CCT8
